Compound: lactic acid
Species: Homo sapiens
Database: DSigDB
Evidence: text mining of abstracts

Genes named with it (185):
- ABCA1: PMID 22418062, 23037511, 20874802, 24012340, 22790938, 23243234
- ACE: PMID 19477143, 22467199, 21787916, 21446645, 20854978, 22870058
- ACHE (acetylcholinesterase (Yt blood group)): PMID 24556847, 21036398, 22365945, 23178178, 20112104, 22666103
- ACKR5: PMID 19563464, 24287579, 20463934, 22050507, 20208019, 22868806
- ACOX2: PMID 21549056, 23343568, 23019364, 22629249, 22355379, 24647903
- ACSM3: PMID 22681737, 23464170, 22890668, 23429100, 24917850, 20965330
- AGT: PMID 23806854, 22240454, 24670939, 22971653, 20731195, 21058987
- AKR1B1 (aldo-keto reductase family 1 member B): PMID 22141747, 23758664, 24242164, 22383503, 23572974, 23377945
- ALB: PMID 24673817, 24709498, 23244767, 21879963, 21150567, 20691127
- APP: PMID 21532579, 21121963, 21688176, 22429318, 21415591, 19748514
- APRT: PMID 21141497, 20059756, 20976067, 20217188, 21917636, 20511553
- AQP7: PMID 21219380, 21219380, 22836670, 22836670, 22392116, 22392116
- ARCN1: PMID 20349558, 23147045, 21755195, 21273296, 20587101, 21128560
- ATP1B1: PMID 19937450, 22404305, 23109816, 19915041, 22795974, 22795974
- ATP4A: PMID 22360553, 20550689, 24004445, 21765601, 20453141, 20453141
- ATP8A2: PMID 22648460, 23577122, 24739216, 23427306, 20404151, 20160108
- AURKB: PMID 20621838, 22212273, 23030498, 23200460, 21989811, 20581041
- BBS9 (Bardet-Biedl syndrome 9): PMID 23199986, 23415523, 23223820, 22394145, 19888697, 21838558
- BCL2 (BCL2 apoptosis regulator): PMID 24741005, 21137369, 21792592, 20945491, 20536712, 21393471
- BDNF-AS: PMID 22127561, 21094220, 22925033, 23283383, 23243234, 23043768
- BSG: PMID 20435326, 20021214, 21930917, 21930917, 23686717, 23686717
- CASP3: PMID 21675852, 24585902, 20738829, 22937105, 23563479, 20047973
- CAV3: PMID 22895074, 20864819, 22706202, 22706202, 22236875, 22236875
- CBL: PMID 21917928, 21346152, 19887568, 19887568, 22672789, 21855427
- CCK (cholecystokinin): PMID 20205966, 21331067, 21736770, 22995389, 22676328, 20938986
- CD4: PMID 23995586, 22113537, 23144755, 23432777, 20707732, 21545747
- CD8A (CD8 subunit alpha): PMID 22113537, 22821964, 22475346, 23810659, 23753523, 22874597
- CDT1: PMID 24789077, 20060267, 20523987, 19629508, 23955790, 21210849
- CFB: PMID 23945972, 20217375, 23845431, 24776965, 24018275, 20857635
- CMA1: PMID 21192921, 22473315, 22617710, 23264537, 22516692, 23531075
- COX8C: PMID 22070790, 24533077, 22622581, 21712670, 24911525, 19855063
- CSF2: PMID 20531973, 21721457, 22019070, 21967463, 21121751, 22704649
- CSN2: PMID 20127423, 22512824, 24563313, 21338786, 22084829, 23411287
- CXXC1: PMID 21761393, 23167781, 24726444, 24485693, 20723273, 20566047
- CYCS: PMID 22740456, 19855063, 23812674, 21503671, 21737501, 24225235
- CYGB: PMID 24294911, 24138459, 23416443, 21378553, 24114766, 24269906
- CYREN: PMID 22037673, 22422282, 20167452, 20404151, 23122715, 20583514
- DARS2: PMID 22006980, 21493805, 23216004, 23216004, 23065766, 22023289
- DDR2: PMID 20693662, 24282500, 22027741, 22546864, 19850519, 21637940
- DECR1: PMID 23403402, 21270427, 22824010, 21265313, 22799741, 24449882
- DHDDS: PMID 20210904, 22568883, 20039057, 20492589, 21810426, 20626041
- DHFR: PMID 22513470, 21715037, 22194845, 20870971, 24078824, 23029553
- DLD: PMID 23986182, 22564939, 22617710, 23631124, 24265197, 21705584
- DSC2: PMID 20806895, 20605445, 21413812, 20211727, 22681543, 24598202
- EDN1 (endothelin 1): PMID 22691263, 23103494, 24730033, 21384777, 21384777, 22143012
- EGF: PMID 23019364, 21777143, 21385510, 23322067, 21508211, 21492782
- ENO1: PMID 22192182, 23878016, 21350408, 24500482, 20233805, 21873486
- EPHB2: PMID 22771872, 24146752, 23639941, 21898391, 22563497, 24069528
- F3: PMID 20648927, 21695972, 22634432, 24562604, 21790635, 23498713
- F9: PMID 22213443, 23911053, 24472571, 23498713, 24877222, 21641711
- FLVCR1: PMID 21853307, 22189023, 22003020, 23996637, 22470419, 24333365
- FOXP3: PMID 24135451, 22230395, 22029421, 20880132, 21076380, 21076380
- G6PC1: PMID 20447711, 23274895, 24683476, 24565827, 24353346, 24479342
- GCG: PMID 21602430, 23234418, 22750278, 22750278, 19897566, 21887274
- GCK: PMID 23342984, 20139785, 20451417, 22456868, 21698063, 20817811
- GFAP: PMID 23122298, 22884618, 21757406, 19962755, 21191652, 24742911
- GGH: PMID 20233687, 24533522, 21848445, 22335234, 20823664, 21399959
- GINS1: PMID 23545932, 23349047, 25017943, 20555280, 21829598, 21393471
- GJA1: PMID 22754366, 22342562, 20156849, 20156849, 22681974, 22665389
- GP6: PMID 22472406, 21380968, 23555088, 24149312, 21766876, 23721299
- GPX1: PMID 21121609, 23653310, 21213121, 21558574, 21732881, 20589292
- HBB: PMID 21337871, 20180177, 23113934, 21882160, 22179856, 22344313
- HCAR3: PMID 21862690, 21862690, 24486398, 22434674, 21907911, 21907911
- HERC2 (HECT and RLD domain containing E3 ubiquitin protein ligase 2): PMID 24082304, 20637101, 24647029, 19506559, 22190371, 22190371
- HIF1A: PMID 22923663, 22781303, 20382704, 20382704, 20864819, 21923035
- HK1: PMID 22000339, 22960672, 22767230, 22496829, 21169426, 24398380
- HK2: PMID 24860177, 22382780, 22691140, 24390321, 21726646, 21652778
- HMOX1: PMID 22469252, 21980993, 22709784, 20549254, 21787910, 24569591
- HP: PMID 24612560, 22665665, 23499542, 25049727, 22843041, 22739328
- HPD (4-hydroxyphenylpyruvate dioxygenase): PMID 22038547, 24699993, 23295240, 21989811, 19834967, 22546864
- HSD11B1: PMID 22372343, 22889987, 24841879, 19968982, 21744875, 22919677
- HSD17B6: PMID 21095179, 23139835, 22507456, 19945522, 21747813, 21685167
- HSPA4: PMID 23194534, 20388549, 24172255, 23138358, 20071123, 22476971
- ICAM1: PMID 21545747, 20181046, 22143012, 23344063, 24723822, 22743549
- IFNG (interferon gamma): PMID 22230395, 22417436, 19817754, 20417727, 20092362, 20175969
- IGFBP1: PMID 22922806, 22972178, 21590739, 22727808, 19660844, 22365501
- IGLL1: PMID 21527667, 21955187, 20824283, 23326614, 21725108, 21386726
- IGLL2P: PMID 22158099, 22364376, 24088819, 21813284, 21705441, 22460474
- IL10: PMID 23047110, 22129390, 21991534, 23956421, 24626137, 20550748
- IL13: PMID 21340202, 23506844, 22722685, 22437853, 22386865, 23391715
- IL1B: PMID 20494148, 23429100, 21769739, 20068361, 21046798, 21046798
- IL2: PMID 23462016, 22925813, 23672525, 21718613, 22945771, 22068670
- IL27: PMID 23115042, 23391715, 19817754, 21887477, 23212674, 23420584
- IL31RA (interleukin 31 receptor A): PMID 22559062, 24118924, 23140691, 23129182, 22986210, 22502809
- IL4: PMID 21205006, 22722685, 24659158, 21275795, 22230395, 24485693
- IL6: PMID 24069186, 20472992, 23014489, 21421702, 21421702, 24278638
- INS: PMID 22314041, 20164320, 22691263, 21881155, 22013987, 21680880
- INSR: PMID 20585325, 20473230, 23658880, 21738722, 23731955, 22665677
- IRF6: PMID 23878364, 22614283, 24485693, 22009369, 23300685, 22924729
- ISYNA1: PMID 23796539, 21046798, 20160666, 22885179, 22787058, 23247127
- JUP: PMID 20930374, 24031948, 22995042, 20064933, 22427071, 24770872
- KCNJ3: PMID 23722553, 20055990, 20863288, 20482282, 21995488, 24091747
- KHSRP (KH-type splicing regulatory protein): PMID 21350313, 19881551, 22177956, 22898177, 21484576, 21484576
- KRT6B (keratin 6B): PMID 20978782, 22464579, 23470907, 23924890, 23782971, 24813487
- KSR1: PMID 20692058, 21535612, 24936361, 24876650, 20536730, 20385863
- LALBA: PMID 24065678, 20059900, 20175528, 20116801, 19927316, 19856385
- LAT2: PMID 21740707, 20416816, 24010599, 24927398, 24031582, 21995776
- LCN1: PMID 22154126, 24028216, 22868434, 23685467, 23648859, 24770872
- LCT: PMID 22014216, 20300034, 21377750, 20535525, 20566249, 20143935
- LDHA: PMID 23796607, 23834793, 20680561, 22963670, 22297429, 24910199
- LDHB: PMID 23424666, 24299182, 24299182, 23788184, 24223867, 21356207
- LDHC: PMID 23467744, 23467744, 22893065, 22893065, 22893065, 23772382
- LEP: PMID 21957730, 20876719, 21046141, 24194509, 22185915, 24411779
- LNPEP (leucyl and cystinyl aminopeptidase): PMID 24517001, 24146403, 21121963, 24936361, 19876755, 19788449
- LPL: PMID 21677075, 22285839, 24453065, 21282201, 24011532, 22167523
- LPO (lactoperoxidase): PMID 22281319, 20187078, 20576170, 20005689, 22612925, 24200017
- LTF: PMID 23642947, 23971212, 24856983, 24580556, 24518347, 22118074
- LYZ: PMID 24773334, 22550872, 20624015, 22265308, 22265308, 22897881
- MAGEC2: PMID 22457647, 21862690, 24904266, 20374963, 21902860, 24486398
- MAPK3: PMID 24568316, 22097737, 22771872, 23541371, 21490960, 23180212
- MCPH1: PMID 20021214, 24265240, 21930917, 23384686, 20505202, 23535457
- ME3: PMID 22737909, 20465309, 21983276, 22513468, 22224854, 25049781
- MINDY3: PMID 23895630, 21074987, 21179203, 21298264, 24493747, 23656776
- MMEL1: PMID 23480103, 22070790, 21770954, 23637649, 19930144, 23820429
- MMP2: PMID 24924201, 24064772, 21597297, 21595847, 21595847, 21385510
- MMP9 (matrix metallopeptidase 9): PMID 24924201, 21167597, 24064772, 21169638, 21597297, 23489770
- MPO: PMID 22162670, 21893695, 23258467, 24440264, 24031741, 23971214
- MTOR: PMID 21795443, 21289204, 24985006, 20874802, 23730210, 23388415
- MTR (5-methyltetrahydrofolate-homocysteine methyltransferase): PMID 22785002, 24562410, 24150245, 24726946, 24094633, 22110705
- MYC: PMID 23897900, 22438825, 21646475, 22750268, 20018866, 23639941
- NDUFA5: PMID 20469833, 22457647, 21840997, 20674568, 21903468, 22299833
- NELFCD: PMID 23956421, 21660136, 22821964, 21340202, 21680065, 21444678
- NLK: PMID 23116797, 20449751, 24406789, 23464874, 21605291, 21370474
- NONO: PMID 22086577, 21554826, 23157485, 22024502, 22573769, 19682851
- NRG1: PMID 23859305, 25049981, 21547924, 20525935, 25049538, 23660146
- NUCB2: PMID 22665665, 21297057, 20625762, 24496835, 22277719, 20424138
- OPTN: PMID 24603817, 21179203, 21317249, 21795030, 23314369, 23314369
- PC: PMID 23769309, 21297057, 22591686, 22637725, 21624497, 22472605
- PDC: PMID 21402501, 22222436, 21931597, 23517384, 22985396, 20453141
- PDP1: PMID 21875773, 20544852, 22884618, 23572181, 21392546, 23328814
- PFKFB3: PMID 24700124, 24700124, 24398380, 22241065, 24829520, 23703029
- PFKM (phosphofructokinase, muscle): PMID 22112409, 23538319, 22542512, 22542512, 21698747, 18574566
- PGP (phosphoglycolate phosphatase): PMID 23354232, 20738829, 21865743, 21223294, 23742825, 21492184
- PHETA1: PMID 20510778, 22805958, 21038086, 19840178, 25084649, 21133433
- PI3: PMID 23115353, 22740456, 20060791, 22306011, 21936824, 21936824
- PITX1 (paired like homeodomain 1): PMID 23314683, 20691575, 23360676, 24965297, 24281841, 24958679
- PLAT: PMID 24584864, 23107437, 21114643, 24818610, 20934155, 20934155
- PLG: PMID 22863106, 22878187, 22878187, 20965314, 24245561, 22017730
- PLXNA3: PMID 23287878, 22206654, 20703165, 22634959, 22244965, 22904118
- PNPLA3: PMID 21448320, 23630130, 24833780, 24673809, 24453065, 22011432
- POLD4: PMID 24096283, 22436244, 21898391, 20523987, 23886627, 24366872
- POMC: PMID 20187090, 22797365, 21052548, 21109031, 18703548, 23421721
- PPARG: PMID 23402493, 24526734, 21161264, 23754286, 22828988, 24726444
- PRDX2: PMID 21742008, 19933345, 20208026, 21223295, 22022447, 21275999
- PRL: PMID 22493925, 20886792, 23301475, 21269774, 18703548, 20962042
- PRSS3: PMID 23317562, 23194546, 23100837, 21535608, 22580887, 24337832
- PTK2B (protein tyrosine kinase 2 beta): PMID 22244936, 21289204, 24700124, 23181020, 20473230, 20153492
- PVALB: PMID 20354717, 21562166, 23973625, 20665983, 20374912, 22737909
- RAD23B: PMID 20374772, 22626471, 24466275, 23212076, 20962042, 22433951
- REXO1L1P: PMID 22805925, 20589292, 24618679, 21058502, 21745678, 20123013
- RGS6: PMID 19898842, 23267123, 24654556, 24098433, 22177956, 22950411
- RHO: PMID 19882534, 22906018, 20205556, 20505202, 21057693, 24884982
- RNASEH2A: PMID 22790938, 21898391, 21593649, 23868065, 24047702, 22893789
- ROS1 (ROS proto-oncogene 1, receptor tyrosine kinase): PMID 24671163, 22918785, 24911525, 23665677, 24594185, 20652061
- RPE: PMID 22592172, 21803652, 21911858, 21127895, 20861530, 21774751
- S100A1: PMID 21353198, 22132616, 19590245, 23188602, 20233805, 19766506
- SCD: PMID 21052548, 23428923, 23428923, 24386821, 20051486, 23243234
- SERPINB2: PMID 22134139, 24818610, 21448320, 20400898, 20124888, 21409315
- SERPINF2: PMID 21497665, 21356460, 23738850, 20304081, 19895650, 23565693
- SETD2: PMID 22856603, 21074987, 23433150, 21921145, 21930395, 24178005
- SGSM3: PMID 20434228, 23672356, 21669500, 21192279, 20645681, 20832681
- SHBG: PMID 24983262, 20608902, 22389857, 24365878, 25020979, 24464446
- SKAP2: PMID 22427404, 24338631, 21877877, 21373821, 23358541, 22527071
- SLC16A2 (solute carrier family 16 member 2): PMID 22473315, 23264537, 23531075, 23780984, 21074987, 24265240
- SLC16A7: PMID 24082304, 21141497, 23535457, 21677271, 23201632, 19876643
- SLC17A5: PMID 21312069, 21962739, 20951949, 23338114, 21121963, 21867364
- SLC25A16: PMID 22894166, 21639089, 20473954, 24741005, 22402181, 21621485
- SLC25A20: PMID 21830791, 22538006, 22268447, 21602909, 21179203, 21143836
- SLC26A1: PMID 21798981, 20102423, 21508074, 22449986, 22456237, 22707057
- SLC2A3: PMID 24647029, 19506559, 22007252, 21677031, 21360229, 21488089
- SLC2A4: PMID 24903461, 22977192, 21488089, 22285839, 23561181, 22306011
- SLC7A1: PMID 22483401, 21497408, 20195800, 21277345, 24688512, 21296925
- SNRPB: PMID 19954958, 22409980, 22242872, 24527609, 24632626, 19782470
- SOD1: PMID 23037947, 20541840, 20464297, 22502748, 23054073, 23796539
- TLR4: PMID 22321738, 23656219, 21996541, 21940410, 23555642, 23286514
- TNF: PMID 20934832, 24509995, 24509995, 23791497, 21536310, 23333441
- TP53: PMID 21057895, 21404261, 22856603, 22244936, 20201066, 22438825
- TPM3: PMID 20145946, 20096388, 23082507, 20411473, 21770979, 24406288
- TRAPPC9: PMID 22207606, 22158261, 22007936, 23262309, 20419620, 20193099
- TSC1: PMID 22406683, 21922130, 20382704, 21127244, 21725354, 22951019
- TXN: PMID 25049981, 23976953, 23884205, 21183047, 21995707, 24996347
- UBL4A: PMID 23492571, 21121963, 20969917, 21976644, 24460956, 21842760
- VEGFA: PMID 22906018, 22490165, 21776677, 23780984, 23927032, 24412283
- WDTC1: PMID 22365693, 21690197, 20456709, 21141497, 22682337, 21698747
- XDH: PMID 23349047, 22365192, 21766876, 23769377, 20415418, 24618030
